Transcription factor: ATF3 (activating transcription factor 3)
Species: Homo sapiens
Database: ChEA3 tissue library, colon
Content: genes co-expressed with the factor in samples of this tissue

Co-expressed genes (300):
PPP1R15A, NR4A1, FOS, DUSP1, EGR1, JUN, KLF6, SLC25A25, CSRNP1, IER2, JUNB, JUND, FOSB, CH507-42P11.8, RHOB, ZFP36, OTUD1, NFKBIA, PLK3, PER1, KLF4, DUSP2, NFKBIZ, DNAJB1, HBEGF,
SIK1, GARIN4, IER5, SOCS3, DUSP8, BTG2, ZC3H12A, C11orf96, PPP1R15B, UBC, HSPA1A, TNFAIP3, MYLIP, TCIM, RGS1, MCL1, CD69, CXCL2, NCOA7, GADD45B, PLEKHG2, RPL31P47, MIDN, CITED2, YPEL5,
DLL1, EGR3, TULP2, DDIT3, ITPKC, GADD45A, BHLHE40, KLF2, PIM1, H1-10, TSC22D3, NFIL3, HSPA1B, DPPA5P4, CLK1, LDLR, BAG3, ADM, DDIT4, HEXIM1, PIM3, ZFAND5, APOLD1, RP11-779O18.2, CBX4,
TSPYL2, SRSF7, NXF1, ZFP36L2, ELF3, MAP1LC3B, HERPUD1, EGR2, HSPA6, LMNA, CLDN4, BRD2, NPIPB3, TAMALIN, ID4, ZNF703, PNRC1, NR4A2, BTG1, MAFK, MRNIP, PER2, DNAJA4, RGCC, RRAD,
THBD, RALGDS, GOLGA8A, PMAIP1, KDM6B, AKAP17A, DEPP1, FOSL2, MAN2C1, SRSF5, HSPH1, EPHA2, ZFP36L1, TRAF4, SFRP2, FBLN1, H3-3B, ASTL, CCN1, JDP2, CLDN5, ATF4, IFRD1, BNIP5, KDM2A,
ARRDC3, FBXL14, HSPA1L, RP11-231C14.4, CCL3, RASD1, ERN1, ACAP3, KLF11, ADRA2B, PHF1, SNX32, SERTAD1, TIPARP, CYYR1, MNT, CXCR4, ADAMTS1, MAPK8IP3, PNP, IRS2, SRF, CLASRP, CDK11A, RHOT2,
MYADM, PTGDS, MAP3K8, SNAI1, IER3, ETS2, NPIPA1, SPRY1, PELI1, GGT7, TMEM259, MAFB, SOCS1, TUFT1, RND1, KLF9, ZNF394, CEBPD, LTBP4, TOB2, VEGFA, MTMR9LP, HSF4, NFKB2, DUSP5,
BBC3, C2CD4B, NPIPB5, NRARP, MAMDC4, CAMK1G, WEE1, RP11-349G13.2, RAD17P1, MKNK2, CCNL2, TSC22D2, SNRNP70, RIPK4, AQP1, DYNLT4, TLE1, CCDC9, CDC42EP4, DDX39A, GAS6, POFUT2, FBRS, RSRC2, TAF1C,
AC234582.2, SAFB2, CHMP1B, OVOL1, REXO1, WHRN, KIFC2, JMJD6, FCN3, SOD3, PPP1R12C, RELT, TTLL3, ZNF513, TMEM100, MAP3K6, GDF15, MAFF, SELENOK, TUBGCP6, PLEKHG1, SRSF4, KRT24, ZMIZ2, COL14A1,
PFKFB3, IQCN, D2HGDH, TOB1, PAN2, DNAJA1, TSPOAP1, ENGASE, ARHGEF10L, CFD, HIP1R, TLE2, EIF4A3, DDX3X, CNOT12, FAM193B, NOP53, SPRY2, NFKBIE, PKD1P6, AKAP8, CD83, PIGA, CROCC, RPS2P5,
ZBTB10, MAN2A2, COL9A2, AEBP1, MGP, ADAMTSL4, FDPSP3, SGSM2, MIB2, LAMB3, YBX3, NR1D1, RP11-9M16.3, PNKP, SIN3B, LRP5L, SPATA2, CXCL12, JMJD7-PLA2G4B, PRIMA1, FER1L4, STX4, RBBP6, EGFL8, SAT1,
MMP19, RCAN2, B3GNT5, AHR, PTGER4, RP11-475C16.1, REC8, TEX14, RUSF1, TENT5A, BCL3, SEMA3B, HSPA7, EML3, ZFAND2A, PLVAP, GEM, TSC2, SLC38A10, NCOR2, FRMD4B, THOC6, FEM1C, RP11-1212A22.4, RSPO3
